Relations of Homo sapiens FABP7 in MSigDB transcription factor motif sets, through Pathway Commons

FABP7 has its expression controlled by FOXM1.